# GO0016788 hydrolase activity acting on ester bonds

Organism: Homo sapiens
Source: miEAA, miRWalk GO mature

microRNAs (18):
- hsa-let-7b-5p
- hsa-miR-10a-5p
- hsa-miR-122-5p
- hsa-miR-124-3p
- hsa-miR-125b-5p
- hsa-miR-130b-3p
- hsa-miR-145-5p
- hsa-miR-148b-3p
- hsa-miR-16-5p
- hsa-miR-181b-5p
- hsa-miR-192-5p
- hsa-miR-21-5p
- hsa-miR-215-5p
- hsa-miR-29c-5p
- hsa-miR-324-3p
- hsa-miR-615-3p
- hsa-miR-652-3p
- hsa-miR-9-5p
